GO term: cerebral cortex GABAergic interneuron differentiation
Species: Canis lupus familiaris
Database: Gene Ontology annotations
Description: The process in which a relatively unspecialized cell acquires specialized features of a GABAergic interneuron residing in the cerebral cortex.
Identifier: GO:0021892
Parent terms: is a cerebral cortex neuron differentiation; is a GABAergic neuron differentiation
Aspect: biological process
Evidence codes: IEA electronic annotation

Genes annotated directly (1):
- ASCL1 (achaete-scute family bHLH transcription factor 1): involved in, IEA
